# intestinal obstruction

Organism: Homo sapiens
Source: Alliance of Genome Resources disease annotations
Evidence codes: IAGP association of genotype and phenotype; IEA electronic annotation; IEP expression pattern

Any impairment, arrest, or reversal of the normal flow of INTESTINAL CONTENTS toward the ANAL CANAL.

Associated genes (5):
- EDNRB (endothelin receptor type B): implicated via orthology, IEA based on Ednrb (Rno)
- HFE (homeostatic iron regulator): implicated, IAGP PMID:30291871
- IL10 (interleukin 10): marker via orthology, IEA based on Il10 (Rno)
- MIR21 (microRNA 21): marker, IEP PMID:23826144
- PTGS2 (prostaglandin-endoperoxide synthase 2): marker via orthology, IEA based on Ptgs2 (Rno)

Further genes annotated to more specific terms (116):
SFTPA1, TLX2, ABCC5, IL18, TIMP1, MYLK, ABCB5, PTGDR2, LBP, NOS3, HBB, IGF1, ABCC4, ABCC12, ABCB11, PPARA, TGFB1, CFTR, BGLAP, HAVCR2, FCGR2A, CXCL9, IL1B, IL17A, IL13,
CXCL1, HSPA1A, MYH11, MUC5B, PRSS1, SLC26A9, CCL4, FLNA, EDN1, TNFRSF1A, NOS2, MBL2, DEFB4A, MUC2, SCNN1B, CCL2, FGFR2, HLA-G, CCL17, LEP, CCL11, EDEM1, SLC6A14, FAS, MMP9,
SFTPB, CD40LG, LTA, MUC1, GUCY2C, IL1A, CTSS, PTEN, NUP35, TLR5, ADRB1, MUC5AC, CYP1A1, GSTT1, TLR4, PLEKHG6, CLCA1, ADRB2, CXCR3, MIR222, ERBB3, INS, SPRY2, SERPINA3, IL9,
IL6, CLCN2, SLC9A3, LMOD1, MIF, SCNN1A, GCLC, PRSS3, ABCB1, C5, ABCB4, GSTM1, RRM2B, FASLG, MPO, AGER, SFTPD, HSPD1, ACTG2, IGFBP3, TNF, SGO1, SFTPC, ADRB3, IL1RN,
CCR3, PTX3, MIR155, TLR9, KIT, IL9R, CHRM3, CSF3R, GSTM3, IL18BP, NOS1, MYL9, HMOX1, CD14, CHIT1, GC

Identifier: DOID:8437
Synonyms: intestinal obstructions
Parent terms: is a intestinal disease
Child terms with annotated genes: cystic fibrosis (100); ileus (22); intestinal volvulus (1)
